PARP8 (Homo sapiens): relations recorded in MSigDB transcription factor motif sets

PARP8 has its expression controlled by ELK1; ETS2; FOXD3; FOXI1; FOXJ1; FOXL1; GATA4; HNF1A; IRF7; LEF1; LMO2; MIF; MYOD1; NHLH1; NR3C1; PAX5; POU2F1; REL; RELA; REPIN1; SMAD4; SOX9; SP1; SPI1; STAT1.
PARP8 has its expression controlled by STAT2; TCF3; TFAP4; ZBTB18.